autosomal dominant intellectual developmental disorder 30
Xenopus tropicalis, Alliance of Genome Resources disease annotations

An autosomal dominant intellectual developmental disorder that has material basis in an autosomal dominant mutation of the ZMYND11 gene on chromosome 10p15.3.

Identifier: DOID:0070060
Synonyms: autosomal dominant intellectual developmental disorder-30 with speech delay and behavioral abnormalities; autosomal dominant intellectual disability 30; autosomal dominant mental retardation 30; autosomal dominant non-syndromic intellectual disability 30; MRD30; ZMYND11-related condition
Parent terms: is a autosomal dominant intellectual developmental disorder
Evidence codes: IEA electronic annotation

Associated genes (1):
- zmynd11 (zinc finger MYND-type containing 11): implicated via orthology, IEA based on ZMYND11 (Hsa)
